NMNAT2 (Homo sapiens): relations recorded in curated interaction databases

NMNAT2 interacts with ALDH3B1 (BioGRID) [PMID 33961781]; APP (BioGRID) [PMID 21832049]; BAG5 (BioGRID) [PMID 33961781]; FBXO45 (BioGRID) [PMID 29997255, 33961781]; FBXO7 (BioGRID) [PMID 33961781]; HNRNPL (BioGRID) [PMID 28611215]; HSP90AA1 (BioGRID) [PMID 27254664]; ICAM1 (BioGRID) [PMID 33961781]; LRIF1 (BioGRID) [PMID 33961781]; MAPT (BioGRID) [PMID 27254664]; MYCBP2 (BioGRID) [PMID 29643511, 29997255, 33961781]; PTBP3 (BioGRID) [PMID 33961781]; PWWP3A (BioGRID) [PMID 33961781]; RBM14 (BioGRID) [PMID 33961781]; RLIM (BioGRID) [PMID 33961781]; RPS27A (DIP) [PMID 23610559]; SALL2 (BioGRID) [PMID 33961781]; SKP1 (BioGRID) [PMID 29997255]; SPRYD3 (BioGRID) [PMID 33961781]; SURF1 (BioGRID) [PMID 33961781]; UBA52 (DIP) [PMID 23610559]; UBB (DIP) [PMID 23610559]; UBC (IntAct/DIP) [PMID 23610559]; USP19 (BioGRID) [PMID 33961781]; YEATS2 (BioGRID) [PMID 33961781].
NMNAT2 interacts with ZNF318 (BioGRID) [PMID 33961781]; ZNF507 (BioGRID) [PMID 33961781].
NMNAT2 is in a complex with HSP90AA1 (CORUM) [PMID 27254664].